# RABL2A

Organism: Homo sapiens
Source: miEAA, miRTarBase mature

microRNAs (27):
- hsa-miR-4722-5p
- hsa-miR-3927-3p
- hsa-miR-136-5p
- hsa-let-7c-5p
- hsa-let-7e-5p
- hsa-miR-6831-5p
- hsa-miR-6811-5p
- hsa-let-7g-5p
- hsa-let-7i-5p
- hsa-let-7f-5p
- hsa-miR-5197-3p
- hsa-let-7d-5p
- hsa-miR-6758-5p
- hsa-miR-515-5p
- hsa-let-7b-5p
- hsa-miR-4458
- hsa-miR-98-5p
- hsa-miR-4650-3p
- hsa-miR-4500
- hsa-miR-6856-5p
- hsa-let-7a-5p
- hsa-miR-629-3p
- hsa-miR-873-5p
- hsa-miR-519e-5p
- hsa-miR-1-3p
- hsa-miR-6511b-5p
- hsa-miR-1286
